Gene list: holo TFIIH complex (GO:0005675)
Species: Drosophila melanogaster
Database: FlyEnrichr library GO Cellular Component 2018
Set type: genes annotated to a Gene Ontology cellular component

Genes (11):
- Cdk7 (Cyclin-dependent kinase 7)
- CycH (Cyclin H)
- hay (haywire)
- Mat1 (Menage a trois 1)
- mrn (marionette)
- Pk34A (Protein kinase at 34A)
- Ssl1 (Suppressor of stem-loop mutation)
- Tfb1 (Transcription factor B1)
- Tfb4 (Transcription factor B4)
- Tfb5 (Transcription factor B5)
- Xpd (Xeroderma pigmentosum D)
